NNT
Homo sapiens, miEAA, NPInter mature

microRNAs (22):
- hsa-miR-106b-3p
- hsa-miR-125a-3p
- hsa-miR-125b-5p
- hsa-miR-126-3p
- hsa-miR-1323
- hsa-miR-139-3p
- hsa-miR-216a-3p
- hsa-miR-335-3p
- hsa-miR-370-3p
- hsa-miR-4257
- hsa-miR-489-3p
- hsa-miR-493-3p
- hsa-miR-499a-3p
- hsa-miR-509-3-5p
- hsa-miR-509-3p
- hsa-miR-515-3p
- hsa-miR-519e-3p
- hsa-miR-548o-3p
- hsa-miR-548v
- hsa-miR-557
- hsa-miR-6893-3p
- hsa-miR-802
